# positive regulation of endothelial cell chemotaxis

Organism: Rattus norvegicus
Source: Gene Ontology annotations
Aspect: biological process
Evidence codes: IDA direct assay; IEA electronic annotation; ISO sequence orthology; ISS sequence or structural similarity

Any process that activates or increases the frequency, rate or extent of endothelial cell chemotaxis.

Genes annotated directly (3):
- Met (MET proto-oncogene, receptor tyrosine kinase): involved in, ISS; ISO
- Sema5a (semaphorin 5A): involved in, ISS; ISO
- Shh (sonic hedgehog signaling molecule): involved in, IDA PMID:20052412

Genes annotated directly: involved in, IEA; ISO (4):
Fgf2 Prkd1 Prkd2 Smoc2

Genes annotated directly: involved in, ISO (7):
- P2rx4 (purinergic receptor P2X 4)
- Lgmn (legumain)
- Vegfa (vascular endothelial growth factor A)
- Kdr (kinase insert domain receptor)
- Fgfr1 (Fibroblast growth factor receptor 1)
- Hspb1 (heat shock protein family B (small) member 1)
- Tmsb4x (thymosin beta 4, X-linked)

Further genes annotated to more specific terms (2):
- Fgf18 (fibroblast growth factor 18)
- Fgf16 (fibroblast growth factor 16)

Identifier: GO:2001028
Parent terms: is a positive regulation of endothelial cell migration; is a positive regulation of chemotaxis; is a regulation of endothelial cell chemotaxis
Regulates: positively regulates endothelial cell chemotaxis
Child terms with annotated genes: positive regulation of endothelial cell chemotaxis by VEGF-activated vascular endothelial growth factor receptor signaling pathway (1); positive regulation of endothelial cell chemotaxis to fibroblast growth factor (3)
